# Tmppe

Organism: Mus musculus
Source: miEAA, miRTarBase mature

microRNAs (12):
- mmu-miR-129-1-3p
- mmu-miR-129-2-3p
- mmu-miR-129-5p
- mmu-miR-1896
- mmu-miR-28b
- mmu-miR-28c
- mmu-miR-3064-5p
- mmu-miR-3085-3p
- mmu-miR-3088-3p
- mmu-miR-3470a
- mmu-miR-3472
- mmu-miR-5133
